Organism: Homo sapiens
Source: miEAA, miRPathDB GO Cellular component mature

microRNAs (1):
hsa-miR-3659

microRNA set: perinuclear endoplasmic reticulum
